Connexin-32 (Cx32)
Therapeutic Target Database, literature-reported target

Gene: GJB1
Synonyms: Gap junction beta-1 protein; GAP junction 28 kDa liver protein; CX32
Class: Gap junction-forming connexin
Function: One gap junction consists of a cluster of closely packed pairs of transmembrane channels, the connexons, through which materials of low MW diffuse from one cell to a neighboring cell.

Drugs by highest clinical status
Investigative: octanol (inhibitor)
